GO term: structural constituent of nuclear pore
Species: Dictyostelium discoideum
Database: Gene Ontology annotations
Description: The action of a molecule that contributes to the structural integrity of the nuclear pore complex, a protein-lined channel in the nuclear envelope that allows the transfer of macromolecules.
Identifier: GO:0017056
Synonyms: nucleocytoplasmic transporter activity
Parent terms: is a structural molecule activity
Aspect: molecular function
Evidence codes: IBA biological aspect of ancestor; IDA direct assay; IEA electronic annotation; ISS sequence or structural similarity

Genes annotated directly (12):
- nup62 (nuclear pore protein): enables, IDA PMID:35159217; IEA; IBA
- nup155 (nucleoporin 155): enables, IDA PMID:35159217; IEA; IBA
- nup98 (hypothetical protein): enables, IEA; ISS; IBA
- nutf2 (nuclear transport factor 2): enables, ISS
- nup85 (nucleoporin 85): enables, IDA PMID:35159217; IBA
- DDB_G0286455 (hypothetical protein): enables, ISS
- DDB_G0279039 (hypothetical protein): enables, IEA
- DDB_G0269502 (hypothetical protein): enables, ISS; IBA
- nup107 (nucleoporin 107): enables, IDA PMID:35159217; IEA; ISS; IBA
- DDB_G0276109 (hypothetical protein): enables, IDA PMID:35159217; IBA
- nup133 (nucleoporin 133): enables, IDA PMID:35159217; IEA; IBA
- nup93 (nucleoporin 93): enables, IDA PMID:35159217; IEA; IBA

Genes annotated directly: enables, IBA (11):
- DDB_G0268246 (hypothetical protein)
- DDB_G0272200 (hypothetical protein)
- DDB_G0272294 (hypothetical protein)
- DDB_G0273285 (hypothetical protein)
- DDB_G0273795 (hypothetical protein)
- DDB_G0274915 (hypothetical protein)
- DDB_G0279045 (hypothetical protein)
- DDB_G0288073 (hypothetical protein)
- DDB_G0293534 (hypothetical protein)
- DDB_G0293878 (hypothetical protein)
- nup54 (nucleoporin 54)
